Organism: Homo sapiens
Source: Enrichr library DisGeNET
Set type: genes associated with a disease
Resource: https://www.disgenet.org

Genes (32):
ADGRV1, CDH23, CEP250, CIB1, CIB2, CLRN1, ESPN, GBX2, GJB2, HARS1, HTC2, IMMT, LCA5, MYO15A, MYO5B, MYO7A, NINL, NOTCH2, NUCB2, OTOF, PCARE, PCDH15, PDZD7, PEX6, RCVRN,
RPGR, USH1C, USH1E, USH1G, USH2A, VEZT, WHRN

Gene set: Usher Syndrome
